Gene set: PMC8276023-DataSheet 2.xlsx-Table S16-Table S16 Commonly Up-Regulated Proteins Of M1 Polarization Compared With M0 And M2 Macrophages 2FC In Both The THP-1 And RAW264 7 Cell Models
Species: Homo sapiens
Database: Enrichr library Rummagene signatures
Study: PMC8276023
Set type: gene sets mined from supplementary tables of open-access papers
Resource: https://rummagene.com/

Labelled up (47):
- ACOD1 (aconitate decarboxylase 1)
- AP5B1 (adaptor related protein complex 5 subunit beta 1)
- CD40 (CD40 molecule)
- CEBPB (CCAAT enhancer binding protein beta)
- CMPK2 (cytidine/uridine monophosphate kinase 2)
- DHX58 (DExH-box helicase 58)
- EHD1 (EH domain containing 1)
- GBP1 (guanylate binding protein 1)
- GBP2 (guanylate binding protein 2)
- GBP3 (guanylate binding protein 3)
- GBP5 (guanylate binding protein 5)
- GTPBP2 (GTP binding protein 2)
- H3-3A (H3.3 histone A)
- H3-5 (H3.5 histone)
- IFI44 (interferon induced protein 44)
- IFI44L (interferon induced protein 44 like)
- IFIH1 (interferon induced with helicase C domain 1)
- IFIT1 (interferon induced protein with tetratricopeptide repeats 1)
- IFIT1B (interferon induced protein with tetratricopeptide repeats 1B)
- IFIT2 (interferon induced protein with tetratricopeptide repeats 2)
- IFIT3 (interferon induced protein with tetratricopeptide repeats 3)
- IFITM2 (interferon induced transmembrane protein 2)
- IFITM3 (interferon induced transmembrane protein 3)
- IL1B (interleukin 1 beta)
- ISG15 (ISG15 ubiquitin like modifier)
- ISG20 (interferon stimulated exonuclease gene 20)
- KCTD12 (potassium channel tetramerization domain containing 12)
- LGALS3BP (galectin 3 binding protein)
- NT5C3A (5'-nucleotidase, cytosolic IIIA)
- PARP14 (poly(ADP-ribose) polymerase family member 14)
- PKLR (pyruvate kinase L/R)
- PLAUR (plasminogen activator, urokinase receptor)
- PML (PML nuclear body scaffold)
- PTGS2 (prostaglandin-endoperoxide synthase 2)
- RIGI (RNA sensor RIG-I)
- RILPL2 (Rab interacting lysosomal protein like 2)
- RNF149 (ring finger protein 149)
- RNF213 (ring finger protein 213)
- RSAD2 (radical S-adenosyl methionine domain containing 2)
- SERPINB2 (serpin family B member 2)
- SLC15A3 (solute carrier family 15 member 3)
- SLFN5 (schlafen family member 5)
- SP100 (SP100 nuclear body protein)
- STAT2 (signal transducer and activator of transcription 2)
- STX11 (syntaxin 11)
- TAP1 (transporter 1, ATP binding cassette subfamily B member)
- TRAFD1 (TRAF-type zinc finger domain containing 1)
